Organism: Homo sapiens
Source: ChEA3, GTEx co-expression library
Content: the 300 genes whose expression follows the factor's most closely across GTEx samples

Co-expressed genes (299):
WDHD1, MAD2L1, EXO1, RAD51AP1, XRCC2, ZNF724, CENPK, ZNF695, KIF20B, ERCC6L, NCAPG, KIF11, ESCO2, TYMS, MELK, KIF14, CENPE, SKA3, CDK1, GINS4, CENPI, NEIL3, SGO1, SMC2, CCNA2,
CIP2A, CKAP2L, MND1, ASPM, SPC25, STIL, KIFC1, SKA1, CENPA, MKI67, POLE2, TPX2, NCAPG2, NDC80, EME1, DLGAP5, CEP55, HMMR, PRR11, POLQ, CENPF, ARHGAP11A, GTSE1, HJURP, CHEK1,
SHCBP1, FANCB, PCNA, MCM2, CCNB1, NCAPD2, CLSPN, MCM10, FBXO5, DTL, HELLS, NUSAP1, CENPH, RUMY2, RUMY4, PCLAF, RRM2, RFC3, KIF4A, BORA, CDCA8, CDC6, ORC6, KIF18B, TOP2A,
NDC1, PAICS, DEPDC1B, GINS2, PRC1, ATAD5, KIF23, BRCA2, PIMREG, WDR76, ZWINT, BRIP1, UBE2C, MCM4, C5orf34, DEPDC1, MTFR2, E2F7, BUB1B, C4orf46, LINC01572, BIRC5, RAD54B, PLK4, FAM111B,
BUB1, MMS22L, KIF18A, RACGAP1, NCAPH, PRIM1, SPC24, CKAP2, TEDC2, LMNB2, KIF20A, ECT2, SMC4, CENPM, MCM6, CDT1, RUMY1, PLK1, ALG10, TIPIN, FOXM1, RNASEH2A, FEN1, MIS18A, POP1,
ORC1, TMPO, RAD51, PPAT, AURKB, TOPBP1, MASTL, CCNF, FANCI, RFC4, TUBB, RFC5, SPDL1, RMI2, RAN, GINS1, CDC20, NPM1, CENPL, MCM3, PIF1, BRCA1, RPL22L1, VRK1, TFDP1,
HASPIN, UBE2T, DSCC1, SNRPD1, RAD18, SASS6, AURKA, TTK, BUB3, CDCA5, NUP205, ZNF367, LINC01775, TK1, SNORD17, RAD54L, TICRR, CBX3, TCF19, NUF2, FIGNL1, GSTCD, FIRRM, ENO1, NRAS,
PRKDC, KIF15, CKS2, CKS1B, MIS18BP1, KNTC1, CENPW, SLX4IP, ANAPC1, DDIAS, NUP37, MCM5, TRAIP, RRM1, MYBL2, RANBP1, SCARNA22, CSTF3-DT, H2AZ1, DTYMK, GTF2H3, CCDC138, CDC23, CCDC18, ALG10B,
RFWD3, TTF2, DIAPH3, HAUS1, HMGA1, SNRPE, EXOSC9, IGF2BP3, DARS2, CDC45, AHRR, DNMT1, FANCD2, ASF1B, KPNB1, PFAS, SNHG3, CCNB2, SGO2, CDC25A, TMA16, ZNF257, SUZ12, PPIH, SUPT16H,
SAAL1, ATAD2, CCT8, HMGB2, EED, ZNF730, TIMELESS, POLH, ARHGAP11B, SLC16A1-AS1, PGAM1, EZH2, TRIP13, DEPDC4, RPA3, INCENP, ZGRF1, KHDRBS1, HAUS6, CENPQ, CDCA2, DEPDC1-AS1, STAT1, POMK, SNRPF,
CDCA7, MIR155HG, IKZF2, FDXACB1, ZFP69B, LMNB1, IRF4, RUVBL1, RHNO1, ABCE1, MSH2, CD70, NAT10, EML2-AS1, ZWILCH, CHAF1A, ZNF318, ZNF726, RBL1, ITGA4, NPM3, PGBD4, CDCA4, BOLA2, HEATR1,
ZNF878, SET, HMHB1, BTLA, ZCCHC7, IQGAP3, PI4K2B, OIP5, CLECL1, LDHA, AICDA, PMAIP1, DKC1, PIK3CD-AS2, PARPBP, TDP1, ZNF625, MCM8, KNL1, GNAS-AS1, MGAT2, ZNF215, SLAMF1, POLD1

Transcription factor: ZNF492 (zinc finger protein 492)
